Organism: Homo sapiens
Source: Human Phenotype Ontology gene annotations

Genes with this phenotype in their diseases (2):
- SATB1 (SATB homeobox 1): KOHLSCHUTTER-TONZ SYNDROME-LIKE (OMIM:619229, 3/25)
- ST3GAL5 (ST3 beta-galactoside alpha-2,3-sialyltransferase 5): GM3 synthase deficiency (OMIM:609056, 8/8)

Phenotype: Developmental stagnation at onset of seizures
A cessation of the development of a child in the areas of motor skills, speech and language, cognitive skills, and social and/or emotional skills, following the onset of epilepsy.
Identifier: HP:0006834
Parent terms: is a Developmental stagnation
